Organism: Rattus norvegicus
Source: Rat Genome Database disease ontology annotations
Evidence codes: ISO sequence orthology

Genes annotated directly (15):
- Arid1a (AT-rich interaction domain 1A): ISO from ClinVar
- Tac1 (tachykinin, precursor 1): ISO from CTD PMID:11304026
- Reln (reelin): ISO from ClinVar PMID:25741868
- Eno2 (enolase 2): ISO PMID:21293918
- Trpm8 (transient receptor potential cation channel, subfamily M, member 8): ISO from CTD PMID:22683712
- Ldlr (low density lipoprotein receptor): ISO PMID:12873747
- Afg2a (AAA ATPase AFG2A): ISO from ClinVar PMID:28492532
- Tnf (tumor necrosis factor): ISO PMID:14718719
- Phactr1 (phosphatase and actin regulator 1): ISO from CTD PMID:22683712
- Lrp1 (LDL receptor related protein 1): ISO from CTD PMID:22683712
- Mef2d (myocyte enhancer factor 2D): ISO from CTD PMID:22683712
- S100b (S100 calcium binding protein B): ISO PMID:21293918
- Calca (calcitonin-related polypeptide alpha): ISO from CTD PMID:11304026
- Astn2 (astrotactin 2): ISO from CTD PMID:22683712
- Sdhd (succinate dehydrogenase complex subunit D): ISO from ClinVar PMID:25741868

Disease: migraine without aura
A migraine that is characterized by migraine headaches that are not accompanied by an aura.
Identifier: DOID:12783
Synonyms: Common Migraine; Common Migraines; MGOA
Parent terms: is a migraine
